Relations of Homo sapiens PDE4C in MSigDB transcription factor motif sets, through Pathway Commons

PDE4C has its expression controlled by HMGA1; SP1.